Gene list: norepinephrine metabolic process (GO:0042415)
Species: Danio rerio
Database: FishEnrichr library GO Biological Process GeneRIF Predicted zscore
Set type: genes predicted for the term from their co-expression with genes already linked to it

Genes (68):
popdc1, arrb2b, selp, ccm2, inpp5d, avpr1aa, mpx, fli1rs, rnf207b, nppa, scinlb, mul2, hspb7, cebpa, myd88, tgfb2, cldn15lb, ponzr1, cxcr4b, pdx1, tpm4a, tnnt2a, zbtb4, popdc2, ptpn6,
bmp10, erg, avpr1ab, actn2b, gcgrb, pth4, mmp25b, cxcl11.8, nkx2-5, gnrh3, chd5, aicda, esr1, ifng1r, elovl5, slc7a3a, galr1a, apol1, leg1.1, gdnfa, cap1, spi1b, cebp1, dio1, ghrb,
ldb2a, tnfrsf1a, hlx1, sigirr, wasb, tbx20, ly86, lhcgr, mboat4, tfpi2, mical2a, tlr5a, cybb, kcnh6a, ptger4a, camk1da, arl6ip1, ostn
